gga-miR-217-5p
Gallus gallus, miRDB v6.0

Method: targets predicted by MirTarget, scored from 50 to 100; a score above 80 is most likely real

Predicted targets, score 80 to 90 (109):
AHCTF1 AKAIN1 ANKRD40 ANKRD44 ANO3 ASXL3 ATP10D BCL2L13 C16orf52 CACNA1D CAT CDYL2 CHRDL1 COL8A1 CTBPL CYBRD1 DACH2 DUS4L EIF4E EIF5B ERCC6 ERN1 FAM129A FAM149B1 FAM84B
FCHSD2 FGFR2 G3BP2 GAS2 GID8 GKAP1 GLT1D1 GPT2 GRK3 GUCY1A2 HIF1A HIVEP3 HOMER2 IDH3A INTS2 KCNJ11 KCNQ3 KCTD9 KLF12 LOC101752135 LOC107049580 LOC107050459 LOC426615 LUC7L3 MBP
METAP1 MPDZ NAT8L NAT9 NF1 NIM1K NOP58 NPAS3 NR0B2 PAIP1 PAPD4 PAWR PDGFD PGGT1B PHACTR2 PHOSPHO1 PICALM PPM1L PPP2R3C PROX1 PRRG1 PUS10 RAB11FIP2 RAPGEF2 RASGEF1A
RBFOX1 REL RTF1 RUNDC3B SLC25A20 SLC4A10 SMAD5 SPEF2 SRSF10 STON1 STX19 TCP11L1 TCTEX1D2 TMEM130 TMEM263 TMEM33 TMX4 TNFAIP2 TNFSF13B TOLLIP TRIM42 TRIP11 TRMT5 TTC3 UBAC1
USP38 VAT1L VEGFRKDRL VSNL1 YAF2 YWHAB YWHAZ ZCRB1 ZNF839

Predicted targets, score 90 to 100 (51):
- ADGRB3 (adhesion G protein-coupled receptor B3)
- AEBP2 (AE binding protein 2)
- ANLN (anillin actin binding protein)
- ATP1B1 (ATPase Na+/K+ transporting subunit beta 1)
- BCL11A (BCL11 transcription factor A)
- CCNG2 (cyclin G2)
- CDK6 (cyclin dependent kinase 6)
- DACH1 (dachshund family transcription factor 1)
- DCP2 (decapping mRNA 2)
- DGKE (diacylglycerol kinase epsilon)
- EZR (ezrin)
- FAM174A (family with sequence similarity 174 member A)
- FBN2 (fibrillin 2)
- FRMD7 (FERM domain containing 7)
- GLS2 (glutaminase 2)
- GPR1 (G protein-coupled receptor 1)
- HESC (hes family bHLH transcription factor 5C)
- IARS (isoleucyl-tRNA synthetase)
- IL1RAP (interleukin 1 receptor accessory protein)
- KCNH5 (potassium voltage-gated channel subfamily H member 5)
- KCTD5 (potassium channel tetramerization domain containing 5)
- LOC423499 (cell division cycle associated 4-like)
- LOC424473 (hornerin-like)
- MAST4 (microtubule associated serine/threonine kinase family member 4)
- MED17 (mediator complex subunit 17)
- MGAT4A (alpha-1,3-mannosyl-glycoprotein 4-beta-N-acetylglucosaminyltransferase A)
- MIER3 (MIER family member 3)
- NEDD4 (NEDD4 E3 ubiquitin protein ligase)
- NIPAL2 (NIPA like domain containing 2)
- NSUN3 (NOP2/Sun RNA methyltransferase family member 3)
- ONECUT2 (one cut homeobox 2)
- PCNP (PEST proteolytic signal containing nuclear protein)
- PODN (podocan)
- PPM1D (protein phosphatase, Mg2+/Mn2+ dependent 1D)
- PPP4R2 (protein phosphatase 4 regulatory subunit 2)
- QRSL1 (glutaminyl-tRNA amidotransferase subunit QRSL1)
- RAB11FIP4 (RAB11 family interacting protein 4)
- RBM33 (RNA binding motif protein 33)
- RHOT1 (ras homolog family member T1)
- SLC35A1 (solute carrier family 35 member A1)
- SLC6A1 (solute carrier family 6 member 1)
- SMS (spermine synthase)
- SMYD3 (SET and MYND domain containing 3)
- SPOPL (speckle type BTB/POZ protein like)
- STEAP2 (STEAP2 metalloreductase)
- STK17B (serine/threonine kinase 17b)
- TFDP2 (transcription factor Dp-2)
- TM9SF3 (transmembrane 9 superfamily member 3)
- TMEM65 (transmembrane protein 65)
- UBL3 (ubiquitin like 3)
- UBXN7 (UBX domain protein 7)

Transcript models since retired from RefSeq, score 80 or more (108):
XM_001233980 XM_001234280 XM_003641125 XM_004935199 XM_004935200 XM_004936444 XM_004936446 XM_004937324 XM_004937722 XM_004937723 XM_004937725 XM_004937731 XM_004943587 XM_004945336 XM_004945338 XM_004945340 XM_015272675 XM_015274146 XM_015275131 XM_015275146 XM_015275147 XM_015275148 XM_015275149 XM_015275234 XM_015275268
XM_015275494 XM_015276240 XM_015276420 XM_015277123 XM_015277124 XM_015277235 XM_015277519 XM_015277581 XM_015277715 XM_015277897 XM_015277899 XM_015278214 XM_015278446 XM_015278447 XM_015278448 XM_015279525 XM_015279884 XM_015279914 XM_015280110 XM_015280113 XM_015281210 XM_015281968 XM_015282415 XM_015282429 XM_015282611
XM_015282612 XM_015282613 XM_015282958 XM_015282980 XM_015283110 XM_015283288 XM_015283621 XM_015285083 XM_015286176 XM_015286177 XM_015286178 XM_015286317 XM_015286762 XM_015286763 XM_015286764 XM_015286765 XM_015286766 XM_015286767 XM_015286769 XM_015287545 XM_015287902 XM_015288541 XM_015288794 XM_015288799 XM_015288805
XM_015288813 XM_015289393 XM_015289573 XM_015290759 XM_015290771 XM_015290780 XM_015290781 XM_015290782 XM_015290783 XM_015290784 XM_015290785 XM_015290787 XM_015290788 XM_015290789 XM_015290790 XM_015290795 XM_015291208 XM_015291367 XM_015291580 XM_015291879 XM_015293481 XM_015294589 XM_015294593 XM_015294594 XM_015294595
XM_015297573 XM_015297810 XM_015298031 XM_015301833 XM_015301839 XM_015301861 XM_419098 XM_426268
